# ZNF431 (zinc finger protein 431)

Organism: Homo sapiens
Source: ChEA3 tissue library, prostate
Content: genes co-expressed with the factor in samples of this tissue

Co-expressed genes (300):
ZNF506, ZNF493, ZNF793, RPS6KA5, ZFP14, SLC35E3, FAM221A, ZNF382, FBXL20, CDKL5, HOOK3, SMAD2, ZNF445, PLEKHA5, ZNF562, FAM241A, FAM227A, AGO3, TEX9, ZBTB25, LRRC57, ZNF850, ZNF26, MTO1, ZNF891,
C4orf36, HLA-DQA1, MPV17L, ZNF280D, RPAP2, PCDHA4, CCDC122, HELB, CCDC125, ZNF347, MBD5, ALG11, LRCH3, NOPCHAP1, WDPCP, ZNF708, ORC4, ZNF333, TCAF2, MIPOL1, ZNF264, CRYBB2P1, OLA1P3, ZNF587, ZC3H11D,
NIBAN3, KLRD1, RP11-307A17.2, FRK, SFT2D2, GABPB2, REL, ZNF383, WTIP, ZNF426, CATSPER2, FSIP2, C12orf76, CLN5, KIR3DX1, ZNF470, POU5F2, MCF2L2, TMEM45A, ATP9B, RP11-10O17.1, ZNF268, ZNF519, CACNA1A, TMEM192,
MORC4, MDM4, GPALPP1, TAF8, ZNF667, KPNA5, SLC27A5, TET2, ZNF483, SLC60A2, IRGQ, SCAI, ZNF283, OPHN1, ODF2L, TOGARAM2, KYNU, CFLAR, FGF13, CA5A, BLOC1S6, GTF2IRD2, ZNF37BP, AL023806.1, B4GALNT2,
ZNF814, ZNF665, ABCA9, CYB5R5, RP11-153M7.3, INTU, MTRFR, KIAA1328, ACOT11, C5AR2, CCDC30, SLFN12L, GSG1, ZNF611, UBN2, HYKK, INTS6, UGGT2, ABRAXAS1, ASB3, ATXN3, TBCK, ASTN2, C4BPB, TSPAN10,
EXOSC6, AC073333.1, ZNF549, ZNF440, ZNF713, WHAMMP3, SULT1B1, C8orf34, SBF2, NEDD4, ERVW-1, CHST12, ZNF8, KLF8, ZNF233, TTC7B, REV3L, GK5, HTN1, DPY19L2P2, EYS, CTD-2245F17.3, TMEM182, TCTN1, COL28A1,
HERC2P5, KLHL6, ZNF841, ASPA, HERC2P8, SHPRH, RP5-1000K24.2, TPH2, PHC3, KRABD5, PARP15, ZSCAN30, N4BP2L2, ZNF37A, AL136097.1, APOL4, SSTR2, KCNE4, FAM228B, NPHP3, ATP10B, ZNF471, ZNF430, ZNF557, SSBP2,
ATP6V0A2, SLC14A2, RABGAP1L, ZNF674, ZNF568, ABCA6, ITK, PDE6A, FAM47E, EFHC1, ZNF670-ZNF695, ZNF621, CFAP54, RP11-455G16.1, CA5B, SPATA6L, EFCAB6, ZNF844, ZNF554, HINFP, FCAR, SAG, ATAD2B, C2CD3, CTD-2554C21.2,
CNKSR3, DNAL1, ZNF587B, SMG1, USP49, PEX26, MAPKAPK5, HERC2P9, TNRC6B, LCLAT1, CYB5R4, TMEM212, GPR82, ZDHHC15, AKR1B15, BAZ2B, MAGI2, CEP43, RP11-124L9.2, CSPG4P12, ABCC9, ZNF829, DMAC2L, ZNF529, MED28,
ARL17B, SHISA9, STK33, ADAM32, NPAP1, TRMT9B, WHAMMP2, ZNF774, TBC1D8B, INO80D, ZNF527, SLC25A16, GPR155, ZNF320, CEP112, ZNF546, TIGD1, PEAK1, MRTFB, SPEF2, CAPS2, TYW5, DDHD1, ALPK1, WDR31,
ZNF101, AP4S1, ZBTB8B, ZNF675, KIAA2012, ZNF417, KLHL33, ADAMTSL3, KANSL1L, TRIM72, CPLANE1, MYORG, ACBD7, USP8, CATSPERG, NKTR, PUS7L, ARID1B, GADL1, RILPL2, THAP6, SLC9A4, SHC4, PCDHGA8, MYO9A,
CYSLTR1, INO80C, TSLIG3C, KIAA0825, ZNF224, RP11-308D16.2, GARRE1, CACNB4, AC073065.3, ZNF552, VPS53, ARL10, POC1B, NPIPB4, BBIP1, ZNF141, SFI1, ATM, NANOG, ZNF200, ANKLE1, SMG1P1, XKR9, ICA1L, ZNF234
